Organism: Candida albicans SC5314
Source: Gene Ontology annotations
Aspect: cellular component
Evidence codes: IBA biological aspect of ancestor; IDA direct assay; IEA electronic annotation; IMP mutant phenotype; ISS sequence or structural similarity

Genes annotated directly (205):
- ACF2: is active in, IBA
- ACT1: located in, IDA PMID:20167299
- ADH1: located in, IDA PMID:12782322; IDA PMID:11700367; IDA PMID:12543933
- AIP2: located in, ISS PMID:12845604
- ALS1: located in, IDA PMID:10417199; IDA PMID:11967069; IDA PMID:18712765; ISS PMID:12845604; 2 more | is active in, IBA
- ALS2 (Als2p): located in, ISS PMID:9765564; ISS PMID:15042589 | is active in, IBA
- ALS3: located in, IDA PMID:19291169; IDA PMID:22074954; IDA PMID:18712765; IDA PMID:16849795; 5 more | is active in, IBA
- ALS4: located in, ISS PMID:9765564; ISS PMID:15042589; ISS PMID:12734798 | is active in, IBA
- ALS5: located in, ISS PMID:12845604; ISS PMID:15042589; ISS PMID:12734798 | is active in, IBA
- ALS6: located in, ISS PMID:12845604; ISS PMID:15042589; ISS PMID:12734798 | is active in, IBA
- ALS7 (Als7p): located in, ISS PMID:12845604; ISS PMID:15042589 | is active in, IBA
- ALS9: located in, ISS PMID:12845604; ISS PMID:15042589 | is active in, IBA
- ATP1 (F1F0 ATP synthase subunit alpha): located in, IDA PMID:12782322
- ATP2: located in, IDA PMID:20167299
- BGL2: located in, IDA PMID:20167299; IDA PMID:18712765; IDA PMID:16010847; IDA PMID:12543933 | is active in, IBA
- BMH1 (14-3-3 family protein): located in, IDA PMID:12782322; IDA PMID:12543933
- CAALFM_C105720WA: located in, IDA PMID:20167299
- CAALFM_C208990CA: located in, ISS PMID:12734798
- CAALFM_C401220CA: is active in, IBA
- CDC19 (pyruvate kinase): located in, IDA PMID:12782322
- CDC48: located in, IDA PMID:12543933
- CDR1: located in, IDA PMID:16178371
- CEF3: located in, IDA PMID:12782322
- CHS1: located in, ISS PMID:15042589
- CHS2: located in, ISS PMID:15042589
- CHS3 (chitin synthase): located in, ISS PMID:15042589
- CHT1: located in, ISS PMID:12845604; ISS PMID:15042589
- CHT2: located in, IDA PMID:18712765; ISS PMID:12845604; ISS PMID:15042589
- CHT3: located in, IDA PMID:20167299; ISS PMID:15042589; ISS PMID:16214381
- COI1: located in, IDA PMID:20167299
- CRH11: located in, IDA PMID:18712765; ISS PMID:12734798
- CRH12: located in, ISS PMID:12734798
- CSA1 (Csa1p): located in, IDA PMID:10652105; ISS PMID:12845604; ISS PMID:15042589; ISS PMID:12734798
- CSH1 (Csh1p): located in, IDA PMID:12782322
- CSP37: located in, IDA PMID:12543933
- DCW1: located in, ISS PMID:12845604
- DDR48: located in, IDA PMID:20167299
- DFG5: located in, ISS PMID:12845604; ISS PMID:12734798
- DFI1: located in, IDA PMID:24155896
- DOT4: located in, IDA PMID:12782322
- EAP1: located in, ISS PMID:12845604
- EBP1: located in, IDA PMID:12782322
- ECM33: located in, IDA PMID:18712765
- ECM331: located in, IDA PMID:18723603; ISS PMID:12845604
- EFB1: located in, IDA PMID:12543933
- EFT2: located in, IDA PMID:12782322
- EGD2: located in, IDA PMID:20167299
- ENG1: located in, IDA PMID:20167299; IEA | is active in, IBA
- ENO1: located in, IDA PMID:22074954; IDA PMID:12543933
- EXG2: located in, ISS PMID:12845604; ISS PMID:12734798
- FBA1: located in, IDA PMID:12543933
- FET99: located in, IDA PMID:20167299
- FGR23: located in, ISS PMID:12845604
- FGR41: located in, ISS PMID:12845604
- FRE10: located in, IMP PMID:16113264
- FRP1: located in, IDA PMID:36200752
- FRP2: located in, IDA PMID:36200752
- FTR1: located in, IDA PMID:16178371
- GAP1: located in, IDA PMID:20167299
- GPD2: located in, IDA PMID:23204165
- GPH1: located in, IDA PMID:12782322
- GPM1: located in, IDA PMID:12543933; IDA PMID:37316743
- HEM13: located in, IDA PMID:12782322
- HSP104: located in, IDA PMID:12543933
- HSP21: located in, IDA PMID:12543933
- HSP70 (Hsp70 family chaperone): located in, IDA PMID:12782322
- HSP90: located in, IDA PMID:12782322
- HWP1: located in, IDA PMID:8626424; IDA PMID:18723603; ISS PMID:12845604; ISS PMID:15042589; 2 more
- HWP2: located in, ISS PMID:12845604
- HYR1: located in, IDA PMID:22074954; IDA PMID:20415594; IDA PMID:21841123; ISS PMID:12845604; 1 more
- HYR3: located in, IDA PMID:21841123; ISS PMID:12845604; ISS PMID:12734798
- HYR4: located in, IDA PMID:21841123; ISS PMID:12845604; ISS PMID:12734798
- IFF11: located in, IDA PMID:21841123
- IFF3: located in, IDA PMID:21841123; ISS PMID:12845604
- IFF4: located in, IMP PMID:17481864; IDA PMID:21841123; ISS PMID:12845604; ISS PMID:12734798
- IFF5: located in, IDA PMID:21841123; ISS PMID:12845604
- IFF6: located in, IDA PMID:21841123; ISS PMID:12845604
- IFF8: located in, ISS PMID:12845604
- IFF9: located in, IDA PMID:21841123
- IHD1: located in, ISS PMID:12845604; ISS PMID:12734798
- INO1: located in, IDA PMID:12543933
- INT1: located in, IDA PMID:8552638
- KAR2: located in, IDA PMID:12543933
- KRE1: located in, ISS PMID:12845604
- KRE9: located in, ISS PMID:9707560
- MET6: located in, IDA PMID:20167299
- MID1: located in, ISS PMID:12845604; ISS PMID:12734798
- MP65: located in, IDA PMID:20167299; IDA PMID:17217426; IDA PMID:18712765; ISS PMID:15042589 | is active in, IBA
- MSB2: located in, IDA PMID:23139737 | is active in, IBA
- PDC11: located in, IDA PMID:12782322
- PDI1: located in, IDA PMID:12543933
- PGA1: located in, ISS PMID:12845604
- PGA10: located in, ISS PMID:12845604; ISS PMID:12734798
- PGA11: located in, ISS PMID:12845604
- PGA12: located in, ISS PMID:12845604
- PGA13: located in, ISS PMID:12845604; ISS PMID:12734798
- PGA14: located in, ISS PMID:12845604; ISS PMID:12734798
- PGA15: located in, ISS PMID:12845604; ISS PMID:12734798
- PGA16 (Pga16p): located in, ISS PMID:12845604
- PGA17: located in, ISS PMID:12845604
- PGA18: located in, ISS PMID:12734798
- PGA19: located in, ISS PMID:12845604; ISS PMID:12734798
- PGA22 (Pga22p): located in, ISS PMID:12845604; ISS PMID:12734798
- PGA23: located in, ISS PMID:12845604; ISS PMID:12734798
- PGA25: located in, ISS PMID:12845604
- PGA26 (Pga26p): located in, ISS PMID:12845604
- PGA27: located in, ISS PMID:12845604
- PGA28: located in, ISS PMID:12845604; ISS PMID:12734798
- PGA30: located in, IDA PMID:18712765; ISS PMID:12845604
- PGA31: located in, IDA PMID:18712765; ISS PMID:12845604
- PGA32: located in, ISS PMID:12845604
- PGA33 (Pga33p): located in, ISS PMID:12845604
- PGA34: located in, ISS PMID:12845604; ISS PMID:12734798
- PGA37: located in, ISS PMID:12845604
- PGA38: located in, ISS PMID:12845604
- PGA39: located in, ISS PMID:12845604
- PGA4: located in, IDA PMID:18712765; ISS PMID:12845604; ISS PMID:12734798
- PGA41: located in, ISS PMID:12845604; ISS PMID:12734798
- PGA42: located in, ISS PMID:12845604
- PGA43: located in, ISS PMID:12845604
- PGA44: located in, ISS PMID:12845604; ISS PMID:12734798
- PGA45: located in, IDA PMID:18712765; ISS PMID:12845604
- PGA46: located in, ISS PMID:12845604; ISS PMID:12734798
- PGA48: located in, ISS PMID:12845604
- PGA49 (Pga49p): located in, ISS PMID:12845604; ISS PMID:12734798
- PGA5: located in, ISS PMID:12845604
- PGA50: located in, ISS PMID:12845604; ISS PMID:12734798
- PGA52: located in, ISS PMID:12845604; ISS PMID:12734798
- PGA53: located in, ISS PMID:12845604; ISS PMID:12734798
- PGA54: located in, ISS PMID:12845604
- PGA55: located in, ISS PMID:12845604
- PGA56 (Pga56p): located in, ISS PMID:12845604; ISS PMID:12734798
- PGA57: located in, ISS PMID:12845604
- PGA58: located in, ISS PMID:12845604; ISS PMID:12734798
- PGA59: located in, ISS PMID:12845604; ISS PMID:12734798
- PGA6: located in, ISS PMID:12845604; ISS PMID:12734798
- PGA60: located in, ISS PMID:12845604; ISS PMID:12734798
- PGA61: located in, ISS PMID:12845604; ISS PMID:12734798
- PGA62: located in, ISS PMID:12845604; ISS PMID:12734798
- PGA7: located in, IDA PMID:25275454; ISS PMID:12845604; ISS PMID:12734798
- PGK1: located in, IDA PMID:12782322
- PHO100 (Pho100p): located in, IDA PMID:15870471
- PHO112: located in, IDA PMID:15870471
- PHO113: located in, IDA PMID:15870471
- PHR1: located in, IDA PMID:12782322; IDA PMID:18712765; ISS PMID:12845604; ISS PMID:15042589
- PHR2: located in, IDA PMID:18712765; ISS PMID:12845604; ISS PMID:15042589
- PLB3: located in, ISS PMID:12845604
- PLB4.5 (Plb4.5p): located in, IDA PMID:20167299
- PLB5: located in, ISS PMID:12845604; ISS PMID:12734798
- PMA1: located in, IDA PMID:20167299
- PRA1: located in, IDA PMID:9440517; IDA PMID:12782322; IDA PMID:10943362; IDA PMID:8300229; 3 more | is active in, IBA
- RAX2: located in, IDA PMID:23608319
- RBE1: located in, IDA PMID:20167299
- RBR1: located in, ISS PMID:12845604; ISS PMID:12734798
- RBR2: located in, ISS PMID:12845604
- RBR3: located in, IDA PMID:21841123
- RBT1 (adhesin RBT1): located in, IDA PMID:18712765; ISS PMID:12845604; ISS PMID:12734798
- RBT4: located in, IDA PMID:20167299
- RBT5: located in, ISS PMID:12845604; ISS PMID:12734798
- RHD3: located in, IDA PMID:18712765; ISS PMID:12845604
- RPL10 (60S ribosomal protein uL16): located in, IDA PMID:20167299
- RPL13: located in, IDA PMID:20167299
- RPL14: located in, IDA PMID:20167299
- RPL17B: located in, IDA PMID:20167299
- RPL19A: located in, IDA PMID:20167299
- RPL20B: located in, IDA PMID:20167299
- RPL3: located in, IDA PMID:20167299
- RPL4B: located in, IDA PMID:20167299
- RPL6: located in, IDA PMID:20167299
- RPS10: located in, IDA PMID:20167299
- RPS6A: located in, IDA PMID:12782322
- RPS7A: located in, IDA PMID:20167299
- RPS8A: located in, IDA PMID:20167299
- SAM2 (methionine adenosyltransferase): located in, IDA PMID:12782322
- SAP10: located in, IDA PMID:16269404; IMP PMID:16269404; ISS PMID:16269404; ISS PMID:12734798
- SAP9: located in, IDA PMID:16269404; IMP PMID:16269404; ISS PMID:12845604; ISS PMID:16269404; 1 more
- SCW11: located in, IDA PMID:20167299 | is active in, IBA
- SCW4: is active in, IBA
- SDH2 (succinate dehydrogenase iron-sulfur protein subunit): located in, IDA PMID:12782322
- SIM1: located in, IDA PMID:20167299 | is active in, IBA
- SIT1: located in, IDA PMID:12060662; IDA PMID:17714436
- SOD4: located in, IDA PMID:18712765; ISS PMID:12845604; ISS PMID:12734798
- SOD5: located in, IDA PMID:15813733; ISS PMID:12845604; ISS PMID:15813733
- SOD6: located in, ISS PMID:12845604; ISS PMID:12734798
- SPR1 (Spr1p): located in, ISS PMID:12845604
- SRB1: located in, IDA PMID:12782322
- SSA2: located in, IDA PMID:12782322
- SSB1: located in, IDA PMID:12782322
- SSC1: located in, IDA PMID:12782322
- SSR1: located in, IDA PMID:18712765; ISS PMID:12845604; ISS PMID:12734798
- SSZ1: located in, IDA PMID:12543933
- STE2: located in, IDA PMID:19170873
- STE3: located in, ISS PMID:14622594
- SUN41: located in, IDA PMID:20167299 | is active in, IBA
- TAL1: located in, IDA PMID:20167299
- TDH3: located in, IDA PMID:12782322
- TEF1 (translation elongation factor EF-1 alpha): located in, IDA PMID:12782322
- TKL1: located in, IDA PMID:12782322
- TOS1: located in, IDA PMID:20167299
- TPI1 (triose-phosphate isomerase): located in, IDA PMID:12543933
- TSA1: located in, IDA PMID:22074954; IDA PMID:12782322
- UGP1: located in, IDA PMID:12782322
- UTR2: located in, IDA PMID:18712765; ISS PMID:12845604; ISS PMID:15042589
- XOG1: located in, IDA PMID:20167299
- YWP1: located in, IDA PMID:18712765; ISS PMID:12845604

GO term: cell surface
The external part of the cell wall and/or plasma membrane.
Identifier: GO:0009986
Synonyms: cell associated; cell bound
Parent terms: is a cellular anatomical structure
Child terms with annotated genes: external side of plasma membrane (1)
